Set: sra1
Organism: Homo sapiens
Source: Harmonizome dataset GeneRIF Biological Term Annotations
Set type: biological term
Association: gene-biological term associations from literature-supported statements describing functions of genes
Measurement: association by literature curation
steroid receptor RNA activator 1. Both long non-coding and protein-coding RNAs are transcribed from this gene, and they represent alternatively spliced transcript variants. This gene was initially defined as a non-coding RNA, which is a coactivator for several nuclear receptors (NRs) and is associated with breast cancer. It has now been found that this gene is involved in the regulation of many NR and non-NR activities, including metabolism, adipogenesis and chromatin organization. The long non-coding RNA transcripts interact with a variety of proteins, including the protein encoded by this gene. The encoded protein acts as a transcriptional repressor by binding to the non-coding RNA. [provided by RefSeq, Mar 2012] (NCBI Entrez Gene Database, 10011)

Genes (13):
ADIPOQ ADIPOR1 ADIPOR2 CD36 ESR1 HBEGF IK MSR1 OLR1 SCAF1 SRA1 TLR3 TLR9
